Gene list: Erythema multiforme
Species: Homo sapiens
Database: Enrichr library Rare Diseases GeneRIF Gene Lists
Set type: genes associated with a disease
Resource: https://www.ncbi.nlm.nih.gov/gene/about-generif

Genes (62):
- ANXA1 (annexin A1)
- ATF3 (activating transcription factor 3)
- CCL17 (C-C motif chemokine ligand 17)
- CD28 (CD28 molecule)
- CD40 (CD40 molecule)
- CD40LG (CD40 ligand)
- CD86 (CD86 molecule)
- CTLA4 (cytotoxic T-lymphocyte associated protein 4)
- CYP1A2 (cytochrome P450 family 1 subfamily A member 2)
- CYP2B6 (cytochrome P450 family 2 subfamily B member 6)
- CYP2C8 (cytochrome P450 family 2 subfamily C member 8)
- CYP2C9 (cytochrome P450 family 2 subfamily C member 9)
- CYP3A4 (cytochrome P450 family 3 subfamily A member 4)
- DEFA1 (defensin alpha 1)
- DEFA3 (defensin alpha 3)
- EPHX1 (epoxide hydrolase 1)
- ESM1 (endothelial cell specific molecule 1)
- FAS (Fas cell surface death receptor)
- FASLG (Fas ligand)
- FPR1 (formyl peptide receptor 1)
- GNLY (granulysin)
- GSTM1 (glutathione S-transferase mu 1)
- HCP5 (HLA complex P5)
- HLA-A (major histocompatibility complex, class I, A)
- HLA-B (major histocompatibility complex, class I, B)
- HLA-C (major histocompatibility complex, class I, C)
- HLA-DQB1 (major histocompatibility complex, class II, DQ beta 1)
- HLA-DRB1 (major histocompatibility complex, class II, DR beta 1)
- HSPA1A (heat shock protein family A (Hsp70) member 1A)
- HSPA1L (heat shock protein family A (Hsp70) member 1 like)
- IFNG (interferon gamma)
- IKZF1 (IKAROS family zinc finger 1)
- IL13 (interleukin 13)
- IL1B (interleukin 1 beta)
- IL2 (interleukin 2)
- IL4 (interleukin 4)
- IL4R (interleukin 4 receptor)
- IL5 (interleukin 5)
- IL6 (interleukin 6)
- KLRC2 (killer cell lectin like receptor C2)
- KLRD1 (killer cell lectin like receptor D1)
- MIR124-1 (microRNA 124-1)
- MIR18A (microRNA 18a)
- MLKL (mixed lineage kinase domain like pseudokinase)
- MMP2 (matrix metallopeptidase 2)
- MMP9 (matrix metallopeptidase 9)
- MPO (myeloperoxidase)
- NFKBIZ (NFKB inhibitor zeta)
- NOS2 (nitric oxide synthase 2)
- PDCD1 (programmed cell death 1)
- PSORS1C1 (psoriasis susceptibility 1 candidate 1)
- PTGER3 (prostaglandin E receptor 3)
- REC114 (REC114 meiotic recombination protein)
- RIPK3 (receptor interacting serine/threonine kinase 3)
- SCN1A (sodium voltage-gated channel alpha subunit 1)
- TGFB1 (transforming growth factor beta 1)
- TLR2 (toll like receptor 2)
- TLR3 (toll like receptor 3)
- TLR9 (toll like receptor 9)
- TNF (tumor necrosis factor)
- TNFSF10 (TNF superfamily member 10)
- TRAF3IP2 (TRAF3 interacting protein 2)
